Organism: Rattus norvegicus
Source: Gene Ontology annotations
Aspect: biological process
Evidence codes: ISO sequence orthology

Genes annotated directly (1):
- Col5a1 (collagen type V alpha 1 chain): involved in, ISO

GO term: integrin biosynthetic process
The chemical reactions and pathways resulting in the formation of integrins, a large family of transmembrane proteins that act as receptors for cell-adhesion molecules.
Identifier: GO:0045112
Synonyms: integrin anabolism; integrin biosynthesis; integrin formation; integrin synthesis
Parent terms: is a macromolecule biosynthetic process; part of plasma membrane organization
